CCAR2 (Homo sapiens): relations recorded in curated interaction databases

CCAR2 interacts with AATF (BioGRID) [PMID 31363146]; ABI1 (BioGRID) [PMID 35831314]; ACTR3B (IntAct/BioGRID) [PMID 17353931]; ADARB1 (BioGRID) [PMID 32433965]; ADRM1 (BioGRID) [PMID 35831314]; AFF1 (BioGRID) [PMID 32152128]; AHCY (IntAct) [PMID 28877994]; AIMP1 (BioGRID) [PMID 22863883]; AIMP2 (BioGRID) [PMID 22863883]; AMBRA1 (BioGRID) [PMID 30166453]; ANG (IntAct) [PMID 28777577]; ANKFY1 (DIP) [PMID 27281218]; ANKRA2 (IntAct/BioGRID) [PMID 25752541]; ANXA1 (IntAct) [PMID 23754495]; AR (BioGRID) [PMID 29249800]; ARHGAP24 (BioGRID) [PMID 36168627]; ARL8B (BioGRID) [PMID 35844135]; ARMC5 (BioGRID) [PMID 35687106]; ASF1A (BioGRID) [PMID 34079125]; ASH2L (IntAct/BioGRID) [PMID 19131338]; ATF1 (BioGRID) [PMID 29884807]; B9D2 (IntAct/BioGRID) [PMID 26638075]; BAG2 (IntAct/BioGRID) [PMID 22365833]; BAP1 (BioGRID) [PMID 35446349]; BCOR (IntAct/BioGRID) [PMID 27505670].
CCAR2 interacts with BIRC3 (BioGRID) [PMID 30948266]; BRCA1 (BioGRID) [PMID 20160719, 26831064]; BRD4 (BioGRID) [PMID 31239290, 32416067, 35987950]; C8orf82 (BioGRID) [PMID 32877691]; CBFA2T2 (IntAct/DIP) [PMID 27281218]; CBFA2T3 (DIP) [PMID 27281218]; CCDC8 (BioGRID) [PMID 24711643]; CCDC88A (DIP) [PMID 27281218]; CCNA1 (IntAct/BioGRID) [PMID 17353931]; CCND1 (BioGRID) [PMID 21654808]; CCNF (BioGRID) [PMID 33729478, 36114006]; CDC34 (BioGRID) [PMID 29564676]; CDC37 (BioGRID) [PMID 35831314]; CDK1 (BioGRID) [PMID 32152128]; CDK4 (BioGRID) [PMID 32152128]; CDK7 (BioGRID) [PMID 17643375]; CDK9 (BioGRID) [PMID 17643375, 22863883, 32152128]; CELF1 (BioGRID) [PMID 29395067]; CEP170 (IntAct/BioGRID) [PMID 26186194, 27173435, 28514442, 33961781]; CEP170P1 (IntAct/BioGRID) [PMID 20360068, 25416956, 26496610, 33961781]; CFTR (IntAct/BioGRID) [PMID 26618866]; CHD3 (DIP/BioGRID) [PMID 18235501, 28977666]; CHD4 (BioGRID) [PMID 28977666]; CHEK2 (BioGRID) [PMID 25361978]; CHM (BioGRID) [PMID 35831314].
CCAR2 interacts with CIAO1 (IntAct/BioGRID) [PMID 17353931]; CIC (BioGRID) [PMID 29844126]; CIT (BioGRID) [PMID 31586073]; CLTC (BioGRID) [PMID 35831314]; CMTR1 (BioGRID) [PMID 30320910]; CNOT1 (BioGRID) [PMID 22863883]; COPG1 (BioGRID) [PMID 26344197]; COPS5 (IntAct/BioGRID) [PMID 21145461]; CPEB1 (IntAct/BioGRID) [PMID 35140242]; CREBBP (BioGRID) [PMID 30893604]; CTTN (IntAct) [PMID 28877994]; CUL3 (IntAct/BioGRID) [PMID 21145461, 35563538]; CYLD (BioGRID) [PMID 27591049]; DCTN3 (BioGRID) [PMID 22863883]; DDX21 (BioGRID) [PMID 35271311]; DUSP1 (IntAct/BioGRID) [PMID 31980649]; DUSP14 (BioGRID) [PMID 28675297]; DUSP4 (IntAct/BioGRID) [PMID 31980649]; DVL2 (BioGRID) [PMID 36398662]; DYRK2 (IntAct/BioGRID) [PMID 32707033]; EAF1 (BioGRID) [PMID 32152128, 36036574]; EAF2 (BioGRID) [PMID 32152128]; EEF1A1 (BioGRID) [PMID 22939629]; EEF1AKMT3 (BioGRID) [PMID 23349634]; EEF1E1 (BioGRID) [PMID 22863883].
CCAR2 interacts with EFTUD2 (BioGRID) [PMID 28515276]; EGFR (IntAct) [PMID 24189400]; EIF2S3 (BioGRID) [PMID 22863883]; EIF4A3 (BioGRID) [PMID 29395067]; EIF4G1 (BioGRID) [PMID 35831314]; EIPR1 (IntAct) [PMID 17353931]; ELAVL1 (BioGRID) [PMID 29395067]; ELF4 (IntAct/BioGRID) [PMID 35140242]; ELL (BioGRID) [PMID 32152128, 36036574]; EMSY (IntAct/BioGRID) [PMID 19131338]; EP300 (BioGRID) [PMID 24126058, 33742100]; ERF (BioGRID) [PMID 32152128]; ESR1 (BioGRID) [PMID 23403292, 33731348]; EWSR1 (BioGRID) [PMID 29884807]; EZH2 (BioGRID) [PMID 27634302]; FANCD2 (BioGRID) [PMID 31180492]; FGF11 (BioGRID) [PMID 28027390]; FMR1 (IntAct/BioGRID) [PMID 21653829]; FN1 (BioGRID) [PMID 19738201]; FNDC3A (BioGRID) [PMID 32963011]; FOXB1 (IntAct/BioGRID) [PMID 25609649]; FOXC1 (BioGRID) [PMID 32152128]; FOXH1 (IntAct/BioGRID) [PMID 25609649]; FOXP3 (IntAct/BioGRID) [PMID 25609649]; FOXQ1 (IntAct/BioGRID) [PMID 25609649].
CCAR2 interacts with FUS (BioGRID) [PMID 29884807]; FXR1 (IntAct/BioGRID) [PMID 21653829]; FXR2 (IntAct/BioGRID) [PMID 21653829]; FYN (IntAct/BioGRID) [PMID 31980649]; GAPDH (BioGRID) [PMID 33459133]; GBF1 (BioGRID) [PMID 22863883]; GLDC (BioGRID) [PMID 34244482]; GOLGA4 (BioGRID) [PMID 35831314]; GSTK1 (IntAct/BioGRID) [PMID 17353931]; HAO1 (IntAct/BioGRID) [PMID 26186194, 28514442, 33961781]; HAT1 (BioGRID) [PMID 35831314]; HDAC1 (BioGRID) [PMID 32152128, 35831314]; HDAC3 (BioGRID) [PMID 32152128]; HDAC5 (BioGRID) [PMID 21081666, 32152128]; HDAC6 (BioGRID) [PMID 32152128]; HDAC7 (BioGRID) [PMID 32152128]; HDAC9 (IntAct/BioGRID) [PMID 23752268]; HEXIM1 (BioGRID) [PMID 29845934]; HIF1A (BioGRID) [PMID 27320910]; HIF1AN (IntAct/BioGRID) [PMID 26972000]; HNRNPA1 (BioGRID) [PMID 22863883, 25324306, 34079125]; HNRNPF (BioGRID) [PMID 32152128]; HNRNPH1 (BioGRID) [PMID 32152128]; HNRNPL (BioGRID) [PMID 32152128, 35271311]; HNRNPLL (BioGRID) [PMID 33961781].
CCAR2 interacts with HSD17B10 (IntAct/BioGRID) [PMID 29128334]; HSP90AA1 (BioGRID) [PMID 35831314]; HSP90AB1 (BioGRID) [PMID 35831314]; HSPA1A (BioGRID) [PMID 35831314]; HSPA1B (BioGRID) [PMID 35831314]; HSPA1L (BioGRID) [PMID 26186194]; HSPA7 (BioGRID) [PMID 35831314]; HSPA8 (IntAct/BioGRID) [PMID 22365833, 26186194, 28514442, 33961781]; HSPD1 (BioGRID) [PMID 26344197, 32152128]; HSPH1 (BioGRID) [PMID 35831314]; HTRA2 (BioGRID) [PMID 17266347]; IFI16 (IntAct/BioGRID) [PMID 25665578]; IKBKB (IntAct/BioGRID/HPRD) [PMID 14743216, 35831314]; IKBKE (IntAct) [PMID 17353931]; IQGAP1 (BioGRID) [PMID 22863883]; ITGA4 (BioGRID) [PMID 22623428]; JUN (IntAct) [PMID 25609649]; KAT2B (BioGRID) [PMID 24126058]; KAT5 (BioGRID) [PMID 24126058]; KAT7 (BioGRID) [PMID 24126058]; KAT8 (BioGRID) [PMID 20479123, 24126058]; KATNAL2 (IntAct) [PMID 26929214]; KBTBD4 (BioGRID) [PMID 35379950]; KBTBD7 (IntAct/BioGRID) [PMID 20562859]; KCNAB2 (IntAct/BioGRID) [PMID 26186194, 28514442, 33961781].
CCAR2 interacts with KLF15 (IntAct/BioGRID) [PMID 35140242]; KLF16 (IntAct/BioGRID) [PMID 35140242]; KLF5 (IntAct/BioGRID) [PMID 35140242]; KLF8 (IntAct/BioGRID) [PMID 35140242]; KPNA5 (IntAct) [PMID 22810585, 25158218]; LARP7 (BioGRID) [PMID 26725010, 29845934]; LRBA (BioGRID) [PMID 35831314]; LRPPRC (BioGRID) [PMID 35831314]; MAD2L2 (BioGRID) [PMID 30022168]; MAGEA3 (BioGRID) [PMID 31267705]; MAGEA6 (IntAct/BioGRID) [PMID 17353931]; MAGED1 (IntAct/BioGRID) [PMID 17353931]; MAGED2 (DIP) [PMID 27281218]; MALAT1 (BioGRID) [PMID 28973437]; MAP1B (BioGRID) [PMID 35777956]; MAP3K3 (IntAct) [PMID 14743216]; MAPT (IntAct) [PMID 26269332]; MATR3 (BioGRID) [PMID 29884807]; MAX (IntAct) [PMID 17314511]; MCC (IntAct/BioGRID) [PMID 26186194, 28514442, 33961781]; MCM7 (IntAct) [PMID 17314511]; MDM2 (BioGRID) [PMID 24147044]; MEPCE (BioGRID) [PMID 17643375, 29845934]; METTL14 (BioGRID) [PMID 36597993]; METTL23 (BioGRID) [PMID 23349634].
CCAR2 interacts with METTL3 (IntAct/BioGRID) [PMID 29507755]; MEX3C (BioGRID) [PMID 26471122]; MLLT3 (BioGRID) [PMID 32152128]; MOB3C (BioGRID) [PMID 37536630]; MTMR11 (IntAct/BioGRID) [PMID 27880917]; MYC (IntAct/BioGRID) [PMID 17314511, 17353931, 22190494, 29467282, 30415952, 35013218 and 1 more]; MYCN (BioGRID) [PMID 35013218]; MYLK2 (IntAct/BioGRID) [PMID 31980649]; NANOG (BioGRID) [PMID 26687479]; NAPA (IntAct) [PMID 28877994]; NAPG (IntAct) [PMID 28877994]; NBEAL2 (IntAct) [PMID 29187380]; NCAPD2 (BioGRID) [PMID 22863883]; NCAPG (BioGRID) [PMID 22863883]; NCKAP1 (BioGRID) [PMID 35831314]; NEK4 (IntAct/BioGRID) [PMID 25798074]; NEK6 (IntAct/BioGRID) [PMID 17353931]; NELFCD (BioGRID) [PMID 17353931]; NFKB2 (IntAct) [PMID 14743216]; NFKBIB (IntAct) [PMID 14743216]; NINL (BioGRID) [PMID 26485645]; NLGN3 (IntAct/BioGRID) [PMID 25464930]; NOC4L (DIP) [PMID 18235501]; NR2C2 (BioGRID) [PMID 30463901]; NRBP1 (BioGRID) [PMID 35831314].
CCAR2 interacts with NTRK1 (BioGRID) [PMID 25921289]; NUP43 (BioGRID) [PMID 26912792]; OASL (IntAct/BioGRID) [PMID 30833792]; OBSL1 (BioGRID) [PMID 24711643]; OTUB1 (BioGRID) [PMID 35913115]; OTUD1 (BioGRID) [PMID 35913115]; OTUD5 (BioGRID) [PMID 35913115]; OTULIN (BioGRID) [PMID 36398858]; PACSIN2 (BioGRID) [PMID 35831314]; PAGE4 (BioGRID) [PMID 32698014]; PARP1 (BioGRID) [PMID 35013556]; PCBP1 (BioGRID) [PMID 32152128]; PCBP2 (BioGRID) [PMID 32152128]; PDIA6 (BioGRID) [PMID 26344197]; PHGDH (IntAct) [PMID 28877994]; PHLDA3 (IntAct) [PMID 17353931]; PLEC (BioGRID) [PMID 22863883]; PLEKHA4 (BioGRID) [PMID 31091453]; PLEKHA7 (IntAct) [PMID 28877994]; PNMA1 (IntAct/BioGRID) [PMID 14676191]; POLA2 (BioGRID) [PMID 35831314]; POLR2A (IntAct) [PMID 17314511]; POU5F1 (BioGRID) [PMID 26687479]; PPEF1 (IntAct/BioGRID) [PMID 28330616]; PPIL4 (BioGRID) [PMID 26344197].
CCAR2 interacts with PPP2R1A (IntAct/BioGRID) [PMID 28330616, 35831314]; PPP2R2A (IntAct/BioGRID) [PMID 28330616]; PPP2R2B (IntAct) [PMID 19156129]; PPP2R2D (IntAct/BioGRID) [PMID 28330616]; PPP4R3A (BioGRID) [PMID 26344197]; PPT1 (BioGRID) [PMID 26217791]; PRDM14 (DIP) [PMID 27281218]; PRKCB (IntAct/BioGRID) [PMID 31980649]; PRKD1 (IntAct/BioGRID) [PMID 31980649]; PRKDC (DIP) [PMID 27281218]; PRKN (BioGRID) [PMID 35256949]; PRMT1 (BioGRID) [PMID 34728620]; PRMT5 (IntAct/BioGRID) [PMID 22365833, 32152128]; PRMT9 (BioGRID) [PMID 35831314]; PSMA4 (BioGRID) [PMID 26344197]; PSMA6 (BioGRID) [PMID 35831314]; PSMC1 (BioGRID) [PMID 26344197, 35831314]; PSMC2 (BioGRID) [PMID 35831314]; PSMC3 (BioGRID) [PMID 35831314]; PSMC5 (BioGRID) [PMID 35831314]; PSMC6 (BioGRID) [PMID 35831314]; PSMD11 (BioGRID) [PMID 35831314]; PSMD2 (BioGRID) [PMID 35831314]; PSMD3 (BioGRID) [PMID 26344197]; PSME3 (BioGRID) [PMID 25361978].
CCAR2 interacts with PTP4A3 (IntAct) [PMID 17353931]; PTPN12 (IntAct/BioGRID) [PMID 31980649]; PURA (BioGRID) [PMID 35831314]; PYHIN1 (IntAct/BioGRID) [PMID 25665578]; QARS1 (BioGRID) [PMID 22863883]; RAB5A (IntAct/BioGRID) [PMID 31980649]; RAB5IF (IntAct) [PMID 17353931]; RAD21 (BioGRID) [PMID 22145905]; RAF1 (IntAct/BioGRID) [PMID 31980649, 37045861]; RARS1 (BioGRID) [PMID 22863883]; RBBP5 (BioGRID) [PMID 19131338]; RBM14 (BioGRID) [PMID 32152128]; RBM39 (BioGRID) [PMID 28302793, 32152128]; RBM45 (IntAct/BioGRID) [PMID 26979993]; RBM5 (BioGRID) [PMID 32152128]; RBM7 (BioGRID) [PMID 32152128]; RC3H1 (BioGRID) [PMID 26170170]; RC3H2 (BioGRID) [PMID 30209976]; RECQL4 (BioGRID) [PMID 29229926]; RELA (IntAct) [PMID 14743216]; RELB (IntAct) [PMID 14743216]; RIPK1 (IntAct/BioGRID) [PMID 31980649]; RMND5A (BioGRID) [PMID 29911972]; RNF2 (DIP) [PMID 27281218]; RNH1 (BioGRID) [PMID 35831314].
CCAR2 interacts with RPA1 (BioGRID) [PMID 24332808]; RPA2 (BioGRID) [PMID 24332808]; RPA3 (BioGRID) [PMID 24332808]; RPL27A (BioGRID) [PMID 22863883]; RPN1 (IntAct) [PMID 28877994]; RPRD1B (IntAct) [PMID 28877994]; RPS10 (BioGRID) [PMID 35831314]; RPS27A (BioGRID) [PMID 35271311]; RPS6KA3 (IntAct/BioGRID) [PMID 31980649]; RPSA (IntAct) [PMID 28877994]; RRBP1 (IntAct) [PMID 28877994]; RSPRY1 (IntAct) [PMID 28877994]; RUFY1 (BioGRID) [PMID 36282215]; RUVBL2 (BioGRID) [PMID 17643375]; SAFB (IntAct) [PMID 28877994]; SART1 (DIP) [PMID 18235501]; SCARNA22 (BioGRID) [PMID 22751105]; SDC4 (IntAct) [PMID 28877994]; SEC13 (IntAct) [PMID 28877994]; SEC16A (IntAct/BioGRID) [PMID 26496610]; SEC23A (IntAct) [PMID 28877994]; SEC23B (IntAct) [PMID 28877994]; SEC24C (IntAct) [PMID 28877994]; SEH1L (IntAct) [PMID 28877994]; SEMA7A (IntAct) [PMID 28877994].
CCAR2 interacts with SEPHS1 (IntAct) [PMID 28877994]; SEPTIN2 (IntAct) [PMID 28877994]; SEPTIN7 (IntAct) [PMID 28877994]; SERPINA5 (IntAct) [PMID 24388360]; SERPINH1 (IntAct) [PMID 28877994]; SET (IntAct) [PMID 28877994]; SETD1A (IntAct) [PMID 28877994]; SF1 (IntAct) [PMID 28877994]; SF3A2 (IntAct/BioGRID) [PMID 17332742]; SF3B3 (BioGRID) [PMID 26344197]; SFPQ (IntAct) [PMID 28877994]; SGF29 (IntAct) [PMID 28877994]; SGTA (IntAct) [PMID 28877994]; SH2D3C (IntAct/BioGRID) [PMID 31980649]; SH3GL1 (IntAct) [PMID 28877994]; SH3KBP1 (IntAct) [PMID 28877994]; SHKBP1 (IntAct) [PMID 28877994]; SIAH2 (BioGRID) [PMID 35913115]; SIPA1L3 (IntAct) [PMID 28877994]; SIRT1 (IntAct/DIP/BioGRID) [PMID 18235501, 18235502, 22190494, 22735644, 24126058, 25361978 and 3 more]; SIRT6 (BioGRID) [PMID 24169447]; SIRT7 (BioGRID) [PMID 22586326]; SLBP (IntAct) [PMID 28877994]; SMC2 (BioGRID) [PMID 22863883]; SMC4 (BioGRID) [PMID 22863883].
CCAR2 interacts with SMN1 (IntAct) [PMID 28877994]; SMN2 (IntAct) [PMID 28877994]; SMTN (IntAct) [PMID 28877994]; SNRNP40 (BioGRID) [PMID 37689310]; SNRNP70 (IntAct/BioGRID) [PMID 28877994, 29802200]; SNW1 (IntAct) [PMID 28877994]; SNX9 (IntAct) [PMID 28877994]; SOD1 (IntAct/BioGRID) [PMID 29128334]; SORBS1 (IntAct) [PMID 28877994]; SORBS2 (IntAct) [PMID 28877994]; SOX2 (IntAct/BioGRID) [PMID 21532573, 23667531, 35140242]; SOX5 (IntAct/BioGRID) [PMID 35140242]; SOX6 (IntAct/BioGRID) [PMID 35140242]; SPINT1 (IntAct) [PMID 28877994]; SPTAN1 (IntAct) [PMID 28877994]; SPTBN1 (IntAct) [PMID 28877994]; SQSTM1 (IntAct/BioGRID) [PMID 28877994, 33545068]; SRC (IntAct/BioGRID) [PMID 28877994, 31980649]; SRRM2 (IntAct) [PMID 28877994]; SRRT (IntAct) [PMID 28877994]; SSR1 (IntAct) [PMID 28877994]; STAT3 (DIP) [PMID 27281218]; STIP1 (BioGRID) [PMID 33239621]; STK26 (BioGRID) [PMID 35831314]; STOML2 (IntAct) [PMID 28877994].
CCAR2 interacts with STON2 (IntAct) [PMID 28877994]; SUCLG1 (BioGRID) [PMID 34133714]; SUMO2 (BioGRID) [PMID 32786267]; SUV39H1 (BioGRID) [PMID 24126058]; SUZ12 (BioGRID) [PMID 27634302]; TAB2 (IntAct) [PMID 14743216]; TAF15 (BioGRID) [PMID 29884807]; TARDBP (BioGRID) [PMID 20020773]; TENT5C (BioGRID) [PMID 32963011]; TEX101 (IntAct/BioGRID) [PMID 30097533]; TGM2 (BioGRID) [PMID 35831314]; TIPARP (BioGRID) [PMID 35439318]; TLX2 (IntAct/BioGRID) [PMID 35140242]; TLX3 (IntAct/BioGRID) [PMID 35140242]; TMPO (BioGRID) [PMID 28902428]; TNRC6A (BioGRID) [PMID 28813667]; TP53 (IntAct/DIP) [PMID 18235501]; TPM3 (BioGRID) [PMID 35831314]; TPT1 (BioGRID) [PMID 28846114]; TRADD (IntAct/BioGRID) [PMID 14743216, 30561431]; TRIM21 (BioGRID) [PMID 32051585]; TRIM25 (IntAct) [PMID 22810585]; TRIM28 (DIP/BioGRID) [PMID 18235501, 25882849, 36036574]; TRIM37 (BioGRID) [PMID 32908313]; TRIM52 (BioGRID) [PMID 33961781].
CCAR2 interacts with TRIM67 (BioGRID) [PMID 36215168]; TTR (IntAct) [PMID 32814053]; TUBA1A (IntAct/BioGRID) [PMID 26186194, 28514442]; TUBB3 (IntAct/BioGRID) [PMID 26186194, 28514442, 33961781]; TUBB8 (IntAct/BioGRID) [PMID 26186194, 28514442, 33961781]; TXN (IntAct) [PMID 34237247]; UBA52 (BioGRID) [PMID 35271311]; UBB (BioGRID) [PMID 35271311]; UBC (BioGRID) [PMID 35271311]; UBE3A (BioGRID) [PMID 35831314]; USP10 (BioGRID) [PMID 32382008]; USP15 (BioGRID) [PMID 33378683]; USP18 (BioGRID) [PMID 35913115]; USP22 (BioGRID) [PMID 35913115]; USP24 (BioGRID) [PMID 35913115]; USP26 (BioGRID) [PMID 35913115]; USP29 (BioGRID) [PMID 35913115]; USP30 (BioGRID) [PMID 35913115]; USP37 (BioGRID) [PMID 35913115]; UTRN (BioGRID) [PMID 35831314]; VCAM1 (IntAct) [PMID 22623428]; VHL (IntAct) [PMID 17353931]; VIRMA (BioGRID) [PMID 29507755]; WDR3 (BioGRID) [PMID 34133714]; WFS1 (IntAct) [PMID 32814053].
CCAR2 interacts with WRAP73 (IntAct/BioGRID) [PMID 17353931]; XPO1 (BioGRID) [PMID 26673895]; XRN2 (BioGRID) [PMID 29395067]; YEATS4 (BioGRID) [PMID 32152128]; YWHAE (BioGRID) [PMID 32152128]; YWHAH (BioGRID) [PMID 35831314]; YWHAQ (BioGRID) [PMID 35831314]; YWHAZ (BioGRID) [PMID 32152128]; ZBTB1 (BioGRID) [PMID 24657165]; ZBTB2 (DIP) [PMID 27281218]; ZBTB38 (BioGRID) [PMID 29490077]; ZFP36L2 (BioGRID) [PMID 29449217]; ZNF121 (IntAct) [PMID 17314511]; ZNF146 (BioGRID) [PMID 32152128]; ZNF335 (IntAct/BioGRID) [PMID 19131338]; ZNF598 (BioGRID) [PMID 28685749]; ZNF606 (BioGRID) [PMID 32152128]; ZNF638 (BioGRID) [PMID 35831314]; ZRANB1 (BioGRID) [PMID 35944360]; ZUP1 (BioGRID) [PMID 29563501].
CCAR2 is in a complex with CDC37 (CORUM) [PMID 14743216]; EMSY (CORUM) [PMID 19131338]; HSP90AA1 (CORUM) [PMID 14743216]; HSP90AB1 (CORUM) [PMID 14743216]; IKBKB (CORUM) [PMID 14743216]; SIRT1 (CORUM) [PMID 18235502]; ZNF326 (IntAct/CORUM) [PMID 14681455, 22446626]; ZNF335 (CORUM) [PMID 19131338].